# negative regulation of neuron maturation

Organism: Canis lupus familiaris
Source: Gene Ontology annotations
Aspect: biological process
Evidence codes: IEA electronic annotation

Any process that stops, prevents, or reduces the frequency, rate or extent of neuron maturation.

Genes annotated directly (1):
- EDNRB (endothelin receptor type B): involved in, IEA

Identifier: GO:0014043
Synonyms: down regulation of neuron maturation; down-regulation of neuron maturation; downregulation of neuron maturation
Parent terms: is a regulation of neuron maturation; is a negative regulation of cell maturation
Regulates: negatively regulates neuron maturation
